Vertical Nystagmus
Homo sapiens, DisGeNET, all sources

UMLS: C0271386
Class: Disease or Syndrome

Score 0.3 or more (1):
RPGRIP1

Score 0.1 to 0.3 (7):
- CACNA1A (calcium voltage-gated channel subunit alpha1 A)
- MECP2 (methyl-CpG binding protein 2)
- MRE11 (MRE11 double strand break repair nuclease)
- PEX1 (peroxisomal biogenesis factor 1)
- PEX5 (peroxisomal biogenesis factor 5)
- PIGN (phosphatidylinositol glycan anchor biosynthesis class N)
- TTBK2 (tau tubulin kinase 2)

Score below 0.1, mostly text-mined (1):
- ATXN3 (ataxin 3)
